catecholamine biosynthetic process
Xenopus laevis, Gene Ontology annotations

The chemical reactions and pathways resulting in the formation of any of a group of physiologically important biogenic amines that possess a catechol (3,4-dihydroxyphenyl) nucleus and are derivatives of 3,4-dihydroxyphenylethylamine.

Identifier: GO:0042423
Synonyms: catecholamine anabolism; catecholamine biosynthesis; catecholamine formation; catecholamine synthesis
Parent terms: is a catecholamine metabolic process; is a catechol-containing compound biosynthetic process; is a biogenic amine biosynthetic process
Child terms with annotated genes: dopamine biosynthetic process (1)
Aspect: biological process
Evidence codes: IEA electronic annotation

Genes annotated directly (1):
- th.S (tyrosine hydroxylase S homeolog): acts upstream of or within, IEA
